Organism: Rattus norvegicus
Source: Reactome, Enrichment Map gene sets
Note: members projected from human orthologs

Genes (75):
- Abce1 (ATP binding cassette subfamily E member 1)
- Adar (adenosine deaminase, RNA-specific)
- Arih1 (ariadne RBR E3 ubiquitin protein ligase 1)
- Becn1 (beclin 1)
- Cdk1 (cyclin-dependent kinase 1)
- Chuk (component of inhibitor of nuclear factor kappa B kinase complex)
- Dhx9 (DExH-box helicase 9)
- Dnajc3 (DnaJ heat shock protein family (Hsp40) member C3)
- Dus2 (dihydrouridine synthase 2)
- Eif2ak2 (eukaryotic translation initiation factor 2-alpha kinase 2)
- Eif4a1 (eukaryotic translation initiation factor 4A1)
- Eif4a2 (eukaryotic translation initiation factor 4A2)
- Eif4a3 (eukaryotic translation initiation factor 4A3)
- Eif4e (eukaryotic translation initiation factor 4E)
- Eif4e3 (eukaryotic translation initiation factor 4E family member 3)
- Eif4g1 (eukaryotic translation initiation factor 4 gamma 1)
- Eif4g2 (eukaryotic translation initiation factor 4, gamma 2)
- Eif4g3 (eukaryotic translation initiation factor 4 gamma, 3)
- Faap100 (FA core complex associated protein 100)
- Faap20 (FA core complex associated protein 20)
- Faap24 (FA core complex associated protein 24)
- Fanca (FA complementation group A)
- Fancb (FA complementation group B)
- Fancc (FA complementation group C)
- Fance (FA complementation group E)
- Fancf (FA complementation group F)
- Fancg (FA complementation group G)
- Fancl (FA complementation group L)
- Fancm (FA complementation group M)
- Flnb (filamin B)
- Hspa1a (heat shock protein family A (Hsp70) member 1A)
- Hspa1b (heat shock protein family A (Hsp70) member 1B)
- Hspa1l (heat shock protein family A (Hsp70) member 1 like)
- Hspa2 (heat shock protein family A (Hsp70) member 2)
- Hspa8 (heat shock protein family A (Hsp70) member 8)
- Ifit1bl (interferon-induced protein with tetratricopeptide repeats 1B-like)
- Ikbkb (inhibitor of nuclear factor kappa B kinase subunit beta)
- Ikbkg (inhibitor of nuclear factor kappa B kinase regulatory subunit gamma)
- Ilf2 (interleukin enhancer binding factor 2)
- Ilf3 (interleukin enhancer binding factor 3)
- Irf3 (interferon regulatory factor 3)
- Isg15 (ISG15 ubiquitin-like modifier)
- Jak1 (Janus kinase 1)
- Map2k6 (mitogen-activated protein kinase kinase 6)
- Mapk3 (mitogen activated protein kinase 3)
- Mapt (microtubule-associated protein tau)
- Mavs (mitochondrial antiviral signaling protein)
- Mx2 (MX dynamin like GTPase 2)
- Nck1 (NCK adaptor protein 1)
- Nedd4 (NEDD4 E3 ubiquitin protein ligase)
- Npm1 (nucleophosmin 1)
- Oasl (2'-5'-oligoadenylate synthetase-like)
- Pde12 (phosphodiesterase 12)
- Plcg1 (phospholipase C, gamma 1)
- Ppm1b (protein phosphatase, Mg2+/Mn2+ dependent, 1B)
- Ppp2ca (protein phosphatase 2 catalytic subunit alpha)
- Ppp2cb (protein phosphatase 2 catalytic subunit beta)
- Ppp2r1a (protein phosphatase 2 scaffold subunit A alpha)
- Ppp2r1b (protein phosphatase 2 scaffold subunit A beta)
- Ppp2r5a (protein phosphatase 2, regulatory subunit B', alpha)
- Prkra (protein activator of interferon induced protein kinase EIF2AK2)
- Ptpn2 (protein tyrosine phosphatase, non-receptor type 2)
- Rig1 (RNA sensor RIG-1)
- Rnasel (ribonuclease L)
- Snca (synuclein alpha)
- Sphk1 (sphingosine kinase 1)
- Stat1 (signal transducer and activator of transcription 1)
- Stat3 (signal transducer and activator of transcription 3)
- Tarbp2 (Tarbp2 subunit of RISC loading complex)
- Tp53 (tumor protein p53)
- Trim25 (tripartite motif-containing 25)
- Uba7 (ubiquitin-like modifier activating enzyme 7)
- Ube2e1 (ubiquitin-conjugating enzyme E2E 1)
- Ube2l6 (ubiquitin-conjugating enzyme E2L 6)
- Usp18 (ubiquitin specific peptidase 18)

Pathway: Antiviral mechanism by IFN-stimulated genes
Identifier: 10185867
